Set: negative regulation of GTPase activity (GO:0034260)
Species: Drosophila melanogaster
Database: FlyEnrichr library GO Biological Process GeneRIF Predicted zscore
Set type: genes predicted for the term from their co-expression with genes already linked to it

Genes (24):
- Akap200 (A kinase anchor protein 200)
- Akt (Akt kinase)
- aop (anterior open)
- cnk (connector enhancer of ksr)
- Cul4 (Cullin 4)
- Cyfip (Cytoplasmic FMR1 interacting protein)
- Dcr-1 (Dicer-1)
- emb (embargoed)
- Ge-1 (Ge-1)
- Klp61F (Kinesin-like protein at 61F)
- kto (kohtalo)
- kuz (kuzbanian)
- Map205 (Microtubule-associated protein 205)
- mei-41 (meiotic 41)
- Pak3 (Pak3)
- pds5 (precocious dissociation of sisters 5)
- Pi3K92E (Phosphatidylinositol 3-kinase 92E)
- scny (scrawny)
- SMC1 (Structural maintenance of chromosomes 1)
- Spc105R (Spc105-related)
- Src42A (Src oncogene at 42A)
- Sym (Symplekin)
- trr (trithorax-related)
- Vang (Van Gogh)
